Organism: Candida albicans SC5314
Source: Gene Ontology annotations
Aspect: biological process
Evidence codes: IBA biological aspect of ancestor

Genes annotated directly (3):
- CAALFM_C701690WA (uncharacterized protein): involved in, IBA
- HSP60 (chaperone ATPase): involved in, IBA
- MIA40 (Mia40p): involved in, IBA

GO term: protein import into mitochondrial intermembrane space
The import of proteins from the cytosol across the outer mitochondrial membrane into the intermembrane space.
Identifier: GO:0045041
Synonyms: mitochondrial intermembrane space protein import; protein import into mitochondrial IMS; protein transport into mitochondrial IMS; protein transport into mitochondrial intermembrane space
Parent terms: is a mitochondrial protein import pathway
